Organism: Homo sapiens
Source: CellMarker 2.0
Tissue: Lung
Condition: Lung Adenocarcinoma

Marker genes (4):
- NAPSA (napsin A aspartic peptidase): experiment (PMID 33377642)
- SFTPA1 (surfactant protein A1): experiment (PMID 33377642)
- SFTPA2 (surfactant protein A2): experiment (PMID 33377642)
- SFTPB (surfactant protein B): experiment (PMID 33377642)

Cell type: Lung cell, Lung, Lung Adenocarcinoma
Papers: Circulating tumor cell characterization of lung cancer brain metastases in the cerebrospinal fluid through single-cell transcriptome analysis. Clinical and translational medicine 2020 (PMID 33377642)
